# silver ion transmembrane transport

Organism: Mus musculus
Source: Gene Ontology annotations
Aspect: biological process
Evidence codes: IDA direct assay; IEA electronic annotation; ISO sequence orthology

The directed movement of silver (Ag+) ions across a membrane.

Genes annotated directly (1):
- Slc31a1 (solute carrier family 31, member 1): involved in, IDA PMID:20569931; IEA; ISO

Identifier: GO:1902601
Parent terms: is a silver ion transport; is a monoatomic cation transmembrane transport
